Fanconi-Bickel syndrome
Homo sapiens, Orphanet rare diseases and associated genes

A rare glycogen storage disease due to a deficiency in solute carrier family 2, facilitated glucose transporter member 2 and characterized by hepatorenal glycogen accumulation leading to severe renal tubular dysfunction and impaired glucose and galactose metabolism.

Identifier: ORPHA:2088
Parent terms: is a Glycogen storage disease; is a Glucose transport disorder; is a Nephropathy secondary to a storage or other metabolic disease; is a Rare metabolic liver disease

Associated genes (1):
- SLC2A2 (solute carrier family 2 member 2): disease-causing germline mutation(s), PMID:21327337 PMID:22865906
